Organism: Homo sapiens
Source: miEAA, GO Annotations indirect mature

microRNAs (274):
hsa-let-7b-5p, hsa-miR-1200, hsa-miR-1224-5p, hsa-miR-122b-5p, hsa-miR-124-3p, hsa-miR-124-5p, hsa-miR-1250-3p, hsa-miR-1252-3p, hsa-miR-1255b-2-3p, hsa-miR-1260a, hsa-miR-1260b, hsa-miR-1273c, hsa-miR-1273h-5p, hsa-miR-1276, hsa-miR-128-3p, hsa-miR-129-5p, hsa-miR-1294, hsa-miR-1304-3p, hsa-miR-130a-5p, hsa-miR-137-3p, hsa-miR-142-3p, hsa-miR-143-3p, hsa-miR-1468-3p, hsa-miR-149-3p, hsa-miR-153-5p,
hsa-miR-15a-3p, hsa-miR-15a-5p, hsa-miR-15b-5p, hsa-miR-16-5p, hsa-miR-181a-5p, hsa-miR-181b-5p, hsa-miR-181c-5p, hsa-miR-181d-5p, hsa-miR-1827, hsa-miR-188-3p, hsa-miR-18a-3p, hsa-miR-1910-3p, hsa-miR-192-5p, hsa-miR-195-5p, hsa-miR-197-3p, hsa-miR-1976, hsa-miR-204-5p, hsa-miR-208a-5p, hsa-miR-208b-5p, hsa-miR-211-5p, hsa-miR-2114-3p, hsa-miR-2116-5p, hsa-miR-215-5p, hsa-miR-216a-3p, hsa-miR-22-5p,
hsa-miR-23a-3p, hsa-miR-23a-5p, hsa-miR-23b-3p, hsa-miR-23b-5p, hsa-miR-23c, hsa-miR-2467-3p, hsa-miR-2467-5p, hsa-miR-25-3p, hsa-miR-26b-5p, hsa-miR-302b-5p, hsa-miR-302d-5p, hsa-miR-30a-5p, hsa-miR-30b-3p, hsa-miR-30c-1-3p, hsa-miR-30c-2-3p, hsa-miR-3117-5p, hsa-miR-3120-5p, hsa-miR-3122, hsa-miR-3127-3p, hsa-miR-3133, hsa-miR-3140-3p, hsa-miR-3148, hsa-miR-3156-3p, hsa-miR-3173-3p, hsa-miR-3188,
hsa-miR-3192-5p, hsa-miR-3197, hsa-miR-32-5p, hsa-miR-329-3p, hsa-miR-330-3p, hsa-miR-335-5p, hsa-miR-346, hsa-miR-34a-3p, hsa-miR-34b-3p, hsa-miR-3614-5p, hsa-miR-362-3p, hsa-miR-362-5p, hsa-miR-3622a-3p, hsa-miR-3622b-3p, hsa-miR-363-3p, hsa-miR-3658, hsa-miR-3662, hsa-miR-3664-3p, hsa-miR-3667-3p, hsa-miR-3667-5p, hsa-miR-367-3p, hsa-miR-3670, hsa-miR-3681-3p, hsa-miR-3683, hsa-miR-3689a-3p,
hsa-miR-3689b-3p, hsa-miR-3689c, hsa-miR-3689d, hsa-miR-374a-5p, hsa-miR-374b-5p, hsa-miR-375-3p, hsa-miR-383-3p, hsa-miR-3913-5p, hsa-miR-3929, hsa-miR-3941, hsa-miR-3975, hsa-miR-424-5p, hsa-miR-4252, hsa-miR-4273, hsa-miR-4279, hsa-miR-4288, hsa-miR-4301, hsa-miR-4311, hsa-miR-4316, hsa-miR-4324, hsa-miR-4433a-3p, hsa-miR-4446-3p, hsa-miR-4446-5p, hsa-miR-4460, hsa-miR-4468,
hsa-miR-4477a, hsa-miR-4478, hsa-miR-450a-1-3p, hsa-miR-450a-5p, hsa-miR-4514, hsa-miR-451b, hsa-miR-4529-5p, hsa-miR-454-5p, hsa-miR-4635, hsa-miR-4636, hsa-miR-4640-5p, hsa-miR-4643, hsa-miR-4645-5p, hsa-miR-4649-3p, hsa-miR-4668-3p, hsa-miR-4668-5p, hsa-miR-4673, hsa-miR-4675, hsa-miR-4677-3p, hsa-miR-4677-5p, hsa-miR-4692, hsa-miR-4695-5p, hsa-miR-4696, hsa-miR-4698, hsa-miR-4708-5p,
hsa-miR-4710, hsa-miR-4721, hsa-miR-4722-3p, hsa-miR-4722-5p, hsa-miR-4726-5p, hsa-miR-4727-3p, hsa-miR-4728-5p, hsa-miR-4741, hsa-miR-4751, hsa-miR-4755-5p, hsa-miR-4768-3p, hsa-miR-4770, hsa-miR-4783-3p, hsa-miR-4789-3p, hsa-miR-4793-3p, hsa-miR-483-3p, hsa-miR-485-5p, hsa-miR-495-3p, hsa-miR-495-5p, hsa-miR-497-5p, hsa-miR-498-5p, hsa-miR-5004-5p, hsa-miR-5006-3p, hsa-miR-500b-5p, hsa-miR-501-5p,
hsa-miR-508-5p, hsa-miR-510-5p, hsa-miR-512-5p, hsa-miR-518a-5p, hsa-miR-527, hsa-miR-544b, hsa-miR-548ae-3p, hsa-miR-548ah-3p, hsa-miR-548aj-3p, hsa-miR-548aj-5p, hsa-miR-548am-3p, hsa-miR-548aq-3p, hsa-miR-548aw, hsa-miR-548f-5p, hsa-miR-548g-5p, hsa-miR-548j-3p, hsa-miR-548x-3p, hsa-miR-548x-5p, hsa-miR-556-5p, hsa-miR-5582-3p, hsa-miR-5586-3p, hsa-miR-5688, hsa-miR-5695, hsa-miR-5739, hsa-miR-596,
hsa-miR-603, hsa-miR-607, hsa-miR-6072, hsa-miR-6088, hsa-miR-619-3p, hsa-miR-623, hsa-miR-632, hsa-miR-6500-3p, hsa-miR-6501-3p, hsa-miR-6508-3p, hsa-miR-6511a-5p, hsa-miR-6512-3p, hsa-miR-6513-5p, hsa-miR-660-3p, hsa-miR-665, hsa-miR-6720-5p, hsa-miR-6727-3p, hsa-miR-6734-3p, hsa-miR-6739-3p, hsa-miR-6740-5p, hsa-miR-6742-3p, hsa-miR-6747-3p, hsa-miR-6755-3p, hsa-miR-6756-3p, hsa-miR-6765-3p,
hsa-miR-6769a-3p, hsa-miR-6773-3p, hsa-miR-6779-5p, hsa-miR-6780a-5p, hsa-miR-6785-5p, hsa-miR-6788-5p, hsa-miR-6791-3p, hsa-miR-6799-5p, hsa-miR-6808-5p, hsa-miR-6818-3p, hsa-miR-6823-3p, hsa-miR-6826-3p, hsa-miR-6828-3p, hsa-miR-6829-3p, hsa-miR-6838-5p, hsa-miR-6847-5p, hsa-miR-6849-3p, hsa-miR-6851-5p, hsa-miR-6869-5p, hsa-miR-6871-5p, hsa-miR-6879-3p, hsa-miR-6883-5p, hsa-miR-6884-3p, hsa-miR-6884-5p, hsa-miR-6891-3p,
hsa-miR-6891-5p, hsa-miR-6893-5p, hsa-miR-6894-5p, hsa-miR-7-1-3p, hsa-miR-7-2-3p, hsa-miR-7-5p, hsa-miR-7106-5p, hsa-miR-7156-5p, hsa-miR-7160-5p, hsa-miR-765, hsa-miR-766-3p, hsa-miR-767-3p, hsa-miR-7703, hsa-miR-7851-3p, hsa-miR-7854-3p, hsa-miR-7974, hsa-miR-8055, hsa-miR-8485, hsa-miR-873-5p, hsa-miR-887-5p, hsa-miR-92a-3p, hsa-miR-92b-3p, hsa-miR-940, hsa-miR-99a-5p

microRNA set: mannose binding (GO:0005537)
